Organism: Mus musculus
Source: miEAA, GO Annotations indirect mature

microRNAs (32):
mmu-miR-1187 mmu-miR-124-3p mmu-miR-129-5p mmu-miR-136-5p mmu-miR-149-5p mmu-miR-190a-5p mmu-miR-297a-5p mmu-miR-298-5p mmu-miR-324-3p mmu-miR-344d-3p mmu-miR-344e-3p mmu-miR-369-3p mmu-miR-374b-5p mmu-miR-374c-5p mmu-miR-410-3p mmu-miR-450b-5p mmu-miR-466a-5p mmu-miR-466b-5p mmu-miR-466c-5p mmu-miR-466d-5p mmu-miR-466e-5p mmu-miR-466f-3p mmu-miR-466h-5p mmu-miR-466i-5p mmu-miR-466j
mmu-miR-466k mmu-miR-466l-5p mmu-miR-466m-5p mmu-miR-466n-5p mmu-miR-466o-5p mmu-miR-466p-5p mmu-miR-669m-5p

microRNA set: rRNA methylation (GO:0031167)
